Disease: multiple endocrine neoplasia type 4
Species: Drosophila melanogaster
Database: Alliance of Genome Resources disease annotations
Description: A multiple endocrine neoplasia that is characterized by hyperparathyroidism and multiple endocrine tumors and that has material basis in mutations in the CDKN1B gene on chromosome 12p13 resulting in a reduction in the amount of functional p27 tumor suppressor protein which allows cells to grow and divide unchecked.
Identifier: DOID:0080137
Synonyms: MEN4; multiple endocrine neoplasia, type IV
Parent terms: is a autosomal dominant disease; is a multiple endocrine neoplasia
Evidence codes: IEA electronic annotation

Associated genes (1):
- dap (dacapo): implicated via orthology, IEA based on CDKN1B (Hsa)
